Organism: Gallus gallus
Source: Gene Ontology annotations
Aspect: cellular component
Evidence codes: IBA biological aspect of ancestor; IEA electronic annotation

Genes annotated directly (4):
- ARC (activity regulated cytoskeleton associated protein): is active in, IBA
- EIF4EBP2 (eukaryotic translation initiation factor 4E binding protein 2): is active in, IEA
- FMR1 (Fragile X messenger ribonucleoprotein 1): is active in, IEA
- UHMK1 (U2AF homology motif kinase 1): is active in, IBA | located in, IEA

GO term: neuronal ribonucleoprotein granule
A ribonucleoprotein complex that is found in the cytoplasm of axons and dendrites, and transports translationally silenced mRNAs to dendritic synapses, where they are released and translated in response to specific exogenous stimuli.
Identifier: GO:0071598
Synonyms: neuronal RNP granule
Parent terms: is a cytoplasmic ribonucleoprotein granule; part of neuron projection cytoplasm
